Organism: Mus musculus
Source: miEAA, GO Annotations indirect mature

microRNAs (5):
- mmu-miR-1192
- mmu-miR-450b-5p
- mmu-miR-129-5p
- mmu-miR-324-5p
- mmu-miR-495-3p

microRNA set: POZ domain binding (GO:0031208)
